Extracellular material: galectin
Caenorhabditis elegans, WormCat

Genes (25):
C27C7.5, C53D6.7, F40H6.2, F40H6.5, F46A8.3, F46A8.4, F46A8.5, F46A8.8, F49F1.10, F49F1.11, F49F1.18, F49F1.9, lec-1, lec-11, lec-12, lec-2, lec-3, lec-4, lec-5, lec-6, lec-7, M6.11, pqn-84, T02G6.7, W04B5.3
